Gene list: PTPRR
Species: Homo sapiens
Database: Harmonizome dataset Pathway Commons Protein-Protein Interactions
Description: protein tyrosine phosphatase, receptor type, R. The protein encoded by this gene is a member of the protein tyrosine phosphatase (PTP) family. PTPs are known to be signaling molecules that regulate a variety of cellular processes including cell growth, differentiation, mitotic cycle, and oncogenic transformation. This PTP possesses an extracellular region, a single transmembrane region, and a single intracellular catalytic domain, and thus represents a receptor-type PTP. Silencing of this gene has been associated with colorectal cancer. Multiple transcript variants encoding different isoforms have been found for this gene. This gene shares a symbol (PTPRQ) with another gene, protein tyrosine phosphatase, receptor type, Q (GeneID 374462), which is also located on chromosome 12. [provided by RefSeq, May 2011] (NCBI Entrez Gene Database, 5801)
Link: http://www.ncbi.nlm.nih.gov/gene/5801
Set type: interacting protein
Association: protein-protein associations from low-throughput or high-throughput protein-protein interaction data
Measurement: association by data aggregation

Genes (8):
CDH2, MAPK1, MAPK14, MAPK3, MAPK7, ONECUT1, PDGFRB, PRKACA
